# Stem cell, Liver, Hepatocellular Cancer

Organism: Homo sapiens
Source: CellMarker 2.0
Tissue: Liver
Condition: Hepatocellular Cancer

Marker genes (5):
- PROM1 (prominin 1): reported as CD133; experiment (PMID 30598371, 31752959, 32017145)
- EPCAM (epithelial cell adhesion molecule): experiment (PMID 30598371)
- SOX2 (SRY-box transcription factor 2): experiment (PMID 31752959)
- KRT19 (keratin 19): reported as CK19; experiment (PMID 30598371)
- NANOG (Nanog homeobox): experiment (PMID 31752959)

Cell Ontology: CL:0000034
Papers: Comprehensive molecular and immunological characterization of hepatocellular carcinoma. EBioMedicine 2019 (PMID 30598371) | Pre-metastatic niche triggers SDF-1/CXCR4 axis and promotes organ colonisation by hepatocellular circulating tumour cells via downregulation of Prrx1. Journal of experimental & clinical cancer research : CR 2019 (PMID 31752959) | Detection of Circulating Tumor Cells and Their Implications as a Biomarker for Diagnosis, Prognostication, and Therapeutic Monitoring in Hepatocellular Carcinoma. Hepatology (Baltimore, Md.) 2020 (PMID 32017145)
